Organism: Rattus norvegicus
Source: Rat Genome Database disease ontology annotations
Evidence codes: IDA direct assay; IEP expression pattern; ISO sequence orthology

Genes annotated directly (5):
- Actl6a (actin-like 6A): IEP PMID:23677776
- Actl6b (actin-like 6B): IEP PMID:23677776
- Chrna7 (cholinergic receptor nicotinic alpha 7 subunit): ISO from CTD PMID:22473653
- Gfap (glial fibrillary acidic protein): ISO from CTD PMID:8422324
- Runx1 (RUNX family transcription factor 1): treatment, IDA PMID:26172505

Disease: Spina Bifida Cystica
A form of spinal dysraphism associated with a protruding cyst made up of either meninges (i.e., a MENINGOCELE) or meninges in combination with spinal cord tissue (i.e., a MENINGOMYELOCELE). These lesions are frequently associated with spinal cord dysfunction, HYDROCEPHALUS, and SYRINGOMYELIA. (From Davis et al., Textbook of Neuropathology, 2nd ed, pp224-5)
Identifier: DOID:9007921
Synonyms: Open Spina Bifida; Spina Bifida Aperta; Spina Bifida Manifesta
Parent terms: is a spina bifida
